NCL (Homo sapiens): relations recorded in MSigDB transcription factor motif sets

NCL has its expression controlled by ARNT; E2F1; E2F4; MAX [PMID 10606642, 12776177, 16269333, 17599065]; MYC [PMID 10606642, 12776177, 16269333, 17599065]; RB1; TFDP1; TFDP2.